Organism: Homo sapiens
Source: DIANA-TarBase v9

Targets supported by CLASH (1):
- RAD51AP1 (RAD51 associated protein 1)

Targets supported by Chimeric fragments (1):
- IPO5 (importin 5)

Targets supported by Chimeric fragments, HITS-CLIP (1):
FOXN2

Targets supported by Chimeric fragments, HITS-CLIP, PAR-CLIP (2):
WDR45B RPL8

Targets supported by Chimeric fragments, HITS-CLIP, PAR-CLIP, qCLASH (1):
GPI

Targets supported by Chimeric fragments, PAR-CLIP (2):
- STC2 (stanniocalcin 2)
- ATF1 (activating transcription factor 1)

Targets supported by HITS-CLIP (691):
ABI1 ABLIM3 ACAA2 ACLY ACOX1 ACTR3 ADAM22 ADAM23 ADGRL2 ADRA2A AEBP1 AFF2 AFF3 AGFG1 AGGF1 AGO3 AGPS AHDC1 AJAP1 AK5 AKAP11 AKAP9 AKR1A1 ALG8 AMPD2
ANK2 ANKRD28 ANO8 ANTXR1 AP1AR AP1M1 AP2M1 AP3S1 APBA2 APBB2 APC APEH AQR ARFGEF3 ARG2 ARID2 ARID5B ARK2N ARL4C ARPC5 ASCC2 ASF1A ASTN2 ATAD3B ATP11A
ATP13A1 ATP1A2 ATP2B4 ATP6V0C ATP6V0D1 ATP6V1F ATP6V1G2-DDX39B ATP7B ATP8A1 ATRNL1 ATXN1 B4GALT5 BACE1 BAG6 BAZ2B BBS12 BBS2 BCL10 BCLAF1 BLACAT1 BLTP1 BMP8B BMPR2 BPNT2 BSN
BTAF1 BYSL C1orf115 C2orf76 CACHD1 CADM2 CADPS CADPS2 CAMK2B CAMK2N1 CAMKK2 CAND1 CANT1 CASC3 CCDC184 CCDC47 CCNDBP1 CCNI CCT2 CD47 CDC16 CDC27 CDC42 CDC73 CDK19
CDK9 CDV3 CELSR3 CEMIP CETN3 CFAP251 CFL2 CGGBP1 CHAC1 CHD5 CHD7 CHERP CHFR CHPT1 CHRDL1 CHSY3 CLASP2 CLOCK CLP1 CNDP2 CNOT1 CNOT6L COG2 COG3 COL11A1
COL1A1 COL1A2 COL4A2 COL6A3 COPA COPS6 COX6C CPB1 CPEB1 CPEB3 CPNE5 CREBBP CRTC2 CRYBG3 CRYL1 CTDSPL2 CTSZ CTTNBP2 DAAM1 DBR1 DCAF5 DCUN1D4 DDX3Y DDX43 DDX50
DEK DENND4A DENND5A DENND5B DGAT1 DGKH DGKI DHCR24 DHRS13 DHX29 DHX57 DHX9 DNAH9 DNAJA1 DNAJA3 DNAJC13 DNLZ DNM3 DOCK4 DPYSL2 DROSHA DSTYK DTNB DYNC2H1 DYNLL1
DYRK1A DYRK2 ECI2 EEF1A1 EFCAB14 EIF1B EIF2B3 EIF4G2 ELOVL5 EMC2 EMC3 ENPP1 ENSG00000141979 ENSG00000198211 ENSG00000203546 ENSG00000254553 ENSG00000256950 ENSG00000260272 ENSG00000260836 ENSG00000263809 ENSG00000266997 ENSG00000268643 ENSG00000273217 ENSG00000284946 ENSG00000284952
ENSG00000285000 ENSG00000285085 ENSG00000285130 ENSG00000285238 ENSG00000285953 ENSG00000288725 ENSG00000289027 ENSG00000289694 ENSG00000289701 EPB41L4B EPHA4 EPN3 EXT1 F5 FAM168A FAM168B FAT4 FBXO38 FERMT2 FGD6 FGF14 FGFR1 FHIP2A FLCN FLII
FN1 FOXA1 FREM2 FSTL4 FUT9 GABPB2 GAD1 GALK2 GALNT18 GATA3 GATAD2B GBP3 GFOD1 GFPT1 GGT1 GNA13 GNB1 GNG12 GNPDA1 GNPDA2 GNPTAB GOLGA7 GOT2 GPR173 GRB10
GREB1 GRK6 GRM5 GSK3A GTF2A1 GUCY1A2 H2BC17 H3C11 HCN1 HEATR5A HECTD2 HERC1 HERC2 HERPUD2 HGSNAT HIF1A HK2 HMGCS1 HOOK3 HS3ST4 HSPA1B IFT46 IGF2R IGFBP4 IL17RD
ILRUN INPP4A INTS10 ITSN1 KAT6B KBTBD2 KBTBD7 KCNA3 KCNA4 KCNAB1 KCNJ3 KCNK4 KCNT2 KCTD1 KDM2A KDM4C KIAA1549L KIDINS220 KIF21A KIF26B KLF12 KMT2B KNDC1 KNTC1 KTN1
LIMA1 LINGO2 LITAF LNPEP LONRF2 LOXL3 LPGAT1 LPIN2 LRP5 LRP6 LRPPRC LRRC23 LRRTM2 MAGED4B MAN2A1 MAP1S MAP2 MAPK7 MARCHF7 MARK1 MARK2 MATCAP2 MBIP MCTP1 ME3
MED23 MED28 MED7 MEF2A MEF2C MEIS1 MEX3A MFAP3L MGAT4A MID1IP1 MIGA1 MINDY3 MIS18BP1 MISO1 MKRN1 MMP16 MMUT MOCS1 MPDZ MPG MPHOSPH8 MPP2 MRPL50 MRPS18A MRPS2
MSH6 MTO1 MUL1 MYCBP2 MYH14 MYLK MYNN MYO10 MYO1B MYO5A MYOM2 NAA25 NAP1L3 NBEA NBEAL1 NCAPG2 NCBP3 NCKIPSD NCOA2 NCOA6 NDRG4 NECAB1 NEDD9 NELFE NEURL4
NEUROD6 NFASC NFYB NHERF1 NIT1 NKIRAS1 NMT2 NOC3L NOL4L NOTCH1 NOTCH3 NOVA2 NPAS2 NPTX2 NRDC NRXN1 NSD1 NSD3 NTN4 NUB1 OAT OGDH OGT OLA1 OSBPL11
OTUB1 OTUD7B OXR1 P3R3URF-PIK3R3 PACSIN3 PAFAH1B1 PAK2 PALM2AKAP2 PANK4 PBX1 PBX3 PCDH11X PCDH11Y PCDH17 PCDH7 PCDH9 PCF11 PCGF5 PCNX1 PDCD6IP PDE3A PDE7B PDHA1 PDHX PDIA6
PDK4 PDLIM5 PDS5A PDZD8 PELP1 PES1 PEX11B PFKM PFKP PGAP6 PHKA2 PHLDB2 PHLPP1 PIAS1 PIK3CA PIK3R3 PIKFYVE PITPNA PJA1 PKDCC PLBD1 PLCB1 PLCG1 PLEKHM3 PLK2
PLPPR4 PLS3 PMPCA POLK POLR2E POU3F2 PPIL4 PPIP5K2 PPP2R1B PPP2R2A PPP3CA PPP3CB PPP4R3B PQBP1 PRC1 PRKAA2 PRKACB PRKCG PRPF39 PRRT1 PSD PSMC3 PSMD10 PSMD9 PTPDC1
PTPN12 PTPN5 PTPRB PTPRD PTPRR PTPRZ1 PXK PYGO2 QTMAN R3HDM2 RAB23 RAB6A RAB6D RABGAP1 RAD1 RAD23B RALGAPB RALYL RANBP9 RAPGEF2 RAPGEF6 RASD2 RBM14-RBM4 RBM23 RBM25
RBM26 RBM5 RCOR3 RELN RFTN2 RFX3 RIC8A RIF1 RMND5B RNF175 RNF180 RNF19A RNF41 RO60 ROBO2 ROCK2 RPAP3 RPL14 RPL17 RPL26 RPS10 RPS10-NUDT3 RPS6KA3 RRM2 RSBN1
RSBN1L RTCB RUNX1T1 RYBP SAP30 SCAI SCAPER SCARB2 SDSL SEC22A SEC23A SEC24B SEC31A SENP5 SEPT5-GP1BB SEPTIN5 SERGEF SETX SF3A1 SF3B3 SFXN1 SGIP1 SH3GL1 SH3PXD2A SHANK1
SLC12A6 SLC25A36 SLC25A4 SLC25A46 SLC25A5 SLC2A13 SLC30A5 SLC38A2 SLC71A2 SLC9A1 SLC9A6 SLC9B2 SMAD4 SMARCA2 SMG7 SMG9 SNAI2 SNX13 SOCS4 SORL1 SORT1 SOX9 SPAG9 SPART SPCS1
SPG11 SPHKAP SPOP SPRTN SPTAN1 SPTBN2 SPTSSB SRGAP3 SRP54 SRP72 SRPK1 SRPK2 SRSF7 SSTR2 ST18 STEEP1 STK24 STMN2 STX16 STX16-NPEPL1 SUCLG1 SYAP1 SYBU SYCP2 SYNRG
SYT17 SYT2 SYT7 TAOK1 TAX1BP1 TCF12 TECPR1 TENM2 TFDP1 TGFBR1 THOC1 THUMPD1 TIA1 TIMELESS TMED9 TMEM151A TMEM178B TMEM205 TMEM237 TMOD1 TNFAIP1 TNKS2 TNPO1 TNRC6C TPD52L1
TRIM2 TRIP12 TRPM7 TTC27 TTL TTN TUBB4B TUBD1 UBAP2 UBE2E1 UBR3 UBR7 UGT8 UQCC2 USB1 USO1 USP24 USP28 USP31 USP32 USP4 USP9X UTRN VAMP1 VARS1
VEZF1 VEZT VIRMA VPS13A VPS13B VPS13C VPS13D VPS29 VPS35 VPS53 VPS54 WASHC4 WDR13 WDR33 WDR62 WNK3 WWTR1 XPNPEP1 XPO7 YTHDC1 YTHDF1 ZBED1 ZBTB14 ZBTB5 ZBTB8A
ZDHHC17 ZEB2 ZFAND3 ZFHX2 ZFP91-CNTF ZFYVE28 ZMIZ2 ZMYND11 ZNF148 ZNF160 ZNF207 ZNF443 ZNF609 ZNF644 ZNRF1 ZYG11B

Targets supported by HITS-CLIP, PAR-CLIP (220):
ADIPOR1 ADIPOR2 AGL AHSA1 AKAP12 AKAP13 ALDH5A1 ANKHD1 ANKHD1-EIF4EBP3 AP1G1 ARRDC3 ATL2 ATP11B ATP2A2 BBX BIRC6 BLTP2 BMP2 BPTF BRWD3 BTBD7 CAD CALR CAMSAP2 CBX1
CCND2 CCNG1 CCT5 CCT6A CD2AP CDC20 CDC42SE2 CHD4 CHD9 CLASP1 CLCN3 CLIP3 CNOT6 CNPPD1 CPD CPSF3 CSNK1A1 CTNNAL1 CTTN CYFIP2 DDX39B DDX5 DEPDC1 DIP2B DMAP1
DNAJC7 DST DVL2 E2F4 ECSIT EEF2 EFHD2 EIF2S1 EIF3A EIF4G1 EIF5 EP300 ERGIC3 ETV3 FAM32A FASN FAT1 FLNB FNDC3B FOXJ3 FZD3 G3BP1 GARRE1 GCN1 GNAS
GOLGA4 H1-0 H2BC8 H3C10 H3C13 H4C1 H4C16 H4C2 HDLBP HECTD4 HEXD HMG20A HNRNPDL HSP90AB1 HSPA8 HUWE1 IGF1R IGSF8 IQSEC2 IRS2 JPT2 KCND2 KDM6A KHSRP KIF23
KIF5B KRIT1 LATS1 LLGL2 LONP1 LTN1 MAP1B MAP3K9 MARF1 MCM7 MECOM MED12L MET MFAP1 MIDN MINDY2 MINK1 MTF1 MTF2 MTHFD1 MYH10 MYH9 MYL6 NCOR2 NDEL1
NDFIP1 NDRG1 NFAT5 NKD1 NR1D2 NRXN3 NUAK1 NUCKS1 NUDT3 NUP188 OPA1 PCBP1 PDCD4 PFN2 PIK3CB PKM PKP2 PLXNA1 POLQ PPM1D PPP2R5E PRPF19 PRPF3 PRPF8 PRR14L
PSMB6 PSMC4 PSMD1 PTK2 PTPRF PTPRJ PUM2 PURB RAB3B RBM12 RC3H2 RCC1 RMND5A RREB1 RRM1 SART3 SCAF8 SCRN1 SELENOF SEMA4G SERPINE1 SETD1B SETD5 SLC11A2 SLC25A28
SLC25A6 SLC32A1 SLC66A2 SMAD2 SMARCA4 SMARCC1 SMC3 SMC5 SMG1 SMPD4 SNRPD3 SP2 SPATS2 SPIRE1 SRC ST6GAL2 STRN3 STT3B SYNCRIP SYNE1 TBC1D2B TET1 TMED10 TOP1 TRA2B
TRMT5 UBA1 UBE2K UBR2 USP11 USP25 VANGL1 VPS37C VWDE WARS1 WNK1 XRN2 YAP1 YARS1 YLPM1 ZBTB10 ZBTB20 ZFP91 ZNF451 ZNF507

Targets supported by HITS-CLIP, PAR-CLIP, qCLASH (5):
CCT3 H4C3 NSA2 PPP1R8 ZC3H15

Targets supported by HITS-CLIP, qCLASH (4):
- CRIPT (CXXC repeat containing interactor of PDZ3 domain)
- RCOR1 (REST corepressor 1)
- RPL13A (ribosomal protein L13a)
- UBR4 (ubiquitin protein ligase E3 component n-recognin 4)

Targets supported by PAR-CLIP (1248):
AAGAB, AAR2, AARS1, ABCA2, ABCC1, ABHD14B, ABL2, ABLIM2, AC022137.3, ACAA1, ACACA, ACOT11, ACOT2, ACP1, ACTG1, ACTN1, ACTN4, ADAMTS5, ADGRG1, ADGRL3, ADNP, ADNP2, ADRM1, AGO1, AGO2,
AHRR, AJUBA, AKIRIN1, ALDH2, AMBRA1, AMMECR1, AMMECR1L, AMOTL1, ANKRD11, ANKRD17, ANKRD50, ANKS6, ANP32A, ANXA1, ANXA11, AOC3, AP1B1, AP2S1, AP3B1, AP3D1, AP3M1, APEX1, APH1A, APOOL, APP,
APRT, ARF5, ARFGEF2, ARFIP2, ARHGAP1, ARHGAP27, ARHGAP29, ARHGAP32, ARHGAP35, ARHGAP5, ARHGDIA, ARHGEF18, ARHGEF2, ARHGEF5, ARHGEF7, ARID1A, ARIH1, ARL5B, ARMC7, ARPP19, ARRDC4, ASB13, ASCC3, ASH1L, ASNS,
ASNSD1, ATF2, ATF7IP, ATIC, ATP2B1, ATP5F1A, ATP5F1B, ATP6AP1, ATP8B1, ATP8B2, ATXN1L, ATXN2, ATXN2L, ATXN7L3, AURKB, B3GNT2, BACH1, BAG3, BAG5, BAHD1, BAZ1B, BAZ2A, BCAR1, BCCIP, BCL2L12,
BCL7C, BCL9L, BCORL1, BHLHE40, BICD2, BICDL1, BIN1, BIRC2, BIVM-ERCC5, BLOC1S6, BLTP3B, BMP2K, BNC2, BRF2, BRIX1, BROX, BRPF1, BTBD1, BTBD2, BTF3, BTG2, BUB1B, BUD23, BZW1, C18orf54,
C3, C6orf62, C8orf33, CABIN1, CACNA1G, CACUL1, CALM3, CALML3, CAMSAP1, CAP1, CAPN2, CAPRIN1, CAPZB, CARM1, CASP8AP2, CAST, CASZ1, CAV1, CAVIN1, CBFA2T3, CBX2, CBX4, CBX5, CBX6, CCDC12,
CCDC22, CCDC6, CCDC82, CCDC85B, CCDC9, CCL11, CCNA2, CCR5, CCSER2, CCT7, CD2BP2, CD59, CD68, CD69, CD84, CD9, CDC37, CDC40, CDH1, CDK11A, CDK12, CDK13, CDK2, CDK4, CELF1,
CELSR1, CEP131, CEP170B, CEP20, CEP350, CEP43, CFAP418, CHD2, CHD3, CHD8, CHEK1, CHMP3, CHST15, CIC, CIRBP, CIT, CKAP5, CKB, CLINT1, CLIP2, CLK3, CLPP, CLTC, CLUH, CNN2,
CNN3, CNNM2, CNOT3, CNPY2, COG8, COIL, COL4A4, COL4A5, COL7A1, COMMD2, COMMD6, COPG1, CPA4, CPAP, CPEB4, CPNE3, CPSF7, CRACD, CRAT, CRCP, CRIM1, CRK, CRLF1, CSDE1, CTBP2,
CTH, CTNNA1, CTNNB1, CTPS1, CUX1, CYC1, CYLD, CYP2R1, DAD1, DAPK3, DAXX, DCAF10, DCAF12, DCAF13, DCAF7, DCAF8, DCBLD2, DCTN1, DCTN2, DDB2, DDOST, DDX23, DDX24, DDX42, DDX47,
DDX54, DDX6, DENND4B, DENND6A, DESI2, DFFA, DGUOK, DHPS, DHX15, DHX34, DHX38, DIAPH1, DIAPH3, DIDO1, DMRT2, DMXL2, DNAAF5, DNAJA2, DNAJB1, DNAJB4, DNAJC27, DNAJC3, DNMBP, DNMT1, DOCK10,
DPH5, DSP, DTNA, DUSP4, DYNC1H1, DYNLT1, E2F2, E2F3, E2F7, ECE1, EDC3, EDC4, EEF1A2, EEF2K, EGFR, EHD2, EIF1AX, EIF2S2, EIF3B, EIF3D, EIF3E, EIF3H, EIF3I, EIF3J, EIF3K,
EIF4A3, ELAVL1, EMC4, EML4, EMSY, ENO1, ENSG00000250644, ENSG00000254692, ENSG00000267748, ENSG00000282988, EOGT, EP400, EPC1, EPC2, EPG5, EPHA2, EPHB2, EPHX1, ERCC3, ERGIC1, ERP29, ERVK3-1, ESRP1, ETNK1, ETV5,
EXOC8, EXOSC7, EXOSC8, EZR, FADS1, FAM107B, FAM114A1, FAM120A, FAM171A1, FAM171B, FAM184A, FAM199X, FAM220A, FAM222B, FANCI, FARP1, FARP2, FASTKD5, FBRSL1, FBXL19, FBXO28, FBXO31, FBXO46, FBXW5, FBXW7,
FCF1, FDFT1, FDPS, FER, FEZ2, FGD1, FHIP1B, FKBP4, FKBP8, FKBP9, FLNA, FLNC, FLOT1, FMR1, FN3KRP, FNBP1, FOS, FOXP4, FPGS, FRS2, FTSJ3, FURIN, FZD7, G3BP2, GABRD,
GAPDH, GATAD2A, GBE1, GBF1, GCNA, GDI2, GEMIN2, GEMIN8, GFM2, GGA3, GGNBP2, GGPS1, GIGYF1, GIT1, GLG1, GLO1, GLUL, GNAI3, GNB2, GNL2, GOLM1, GORASP2, GPHN, GPR27, GPRIN1,
GPT2, GPX4, GRID2, GRIK3, GRIN2B, GRK2, GRN, GRPEL1, GSPT1, GSTP1, GTF3C1, GTF3C4, GTPBP1, GTPBP3, H1-2, H2AC13, H2AX, H2AZ2, H2BC10, H2BC13, H2BC14, H2BC4, H2BC5, H3C1, H3C14,
H3C15, H4C11, H4C13, H4C14, H4C15, H4C8, HAPSTR1, HARS1, HAS3, HAUS2, HDGF, HEBP1, HECA, HECTD1, HGS, HIBCH, HIF1AN, HIPK1, HIPK2, HIST1H3B, HIVEP1, HK1, HLA-A, HLA-B, HLA-C,
HLTF, HM13, HMCN1, HMGA1, HMGXB3, HNRNPA3, HNRNPF, HNRNPH1, HNRNPM, HNRNPR, HNRNPU, HNRNPUL1, HNRNPUL2, HOXA3, HOXC4, HP1BP3, HS1BP3, HSP90AA1, HSP90B1, HSPA5, HSPA9, HSPB1, HSPD1, HSPG2, HYCC2,
IDH1, IER3IP1, IER5L, IFIH1, IFNGR2, IFT57, IGBP1, IGF2BP2, IGIP, IK, IKZF4, IL21R, ILF3, ILK, INCENP, INO80D, INPP5E, INTS1, IP6K1, IP6K2, IPCEF1, IPPK, IRF2BP2, IRS1, ISG20L2,
ITGA5, ITGB1, ITGB1BP1, ITPR3, ITPRID2, ITPRIPL2, JARID2, JPH1, JPT1, KANK1, KAT5, KAT6A, KAT8, KBTBD4, KCNG1, KCNH2, KCTD7, KDM3B, KDM4A, KDM5B, KDM5C, KHNYN, KIAA0040, KIAA1586, KIF11,
KIF18B, KIF1C, KIFC2, KITLG, KLC1, KLC2, KLF13, KLF4, KLHL11, KLHL15, KLHL2, KLK8, KMT2A, KMT2D, KPNA1, KPNA3, KRAS, KRI1, KRR1, KTI12, LAD1, LAMB3, LANCL2, LAP3, LARP1,
LARP4B, LARS2, LASP1, LATS2, LCOR, LDLR, LEMD3, LENG8, LGALS1, LGALS8, LIG4, LIN7C, LINS1, LLGL1, LMBR1, LMO7, LMTK2, LOC112694756, LPAR3, LRFN3, LRFN4, LRP10, LRP8, LRRC58, LRRC8A,
LRRFIP2, LSM1, LSM10, LSM14A, LSM14B, LTBP3, LUZP1, LY75, MACF1, MAD2L1, MAF1, MAK16, MAML2, MAP2K7, MAP3K2, MAP3K3, MAPK1IP1L, MAPKAPK3, MARK3, MARVELD3, MAST1, MAST2, MB21D2, MBD3, MBP,
MBTPS1, MBTPS2, MCL1, MCM2, MCM3, MCM4, MCM5, MCRS1, MCU, MDFIC, MDH2, MDN1, MEA1, MED13L, MED24, MED25, MEGF9, MEPCE, METAP2, METTL16, MFSD8, MGA, MGAT4B, MIER1, MLF2,
MLLT1, MLLT6, MORC2, MOSPD2, MPHOSPH6, MPRIP, MPZL1, MROH6, MRPL24, MRPL49, MRPS5, MS4A4A, MSH2, MSL1, MT-CO3, MT-CYB, MTCL2, MTMR3, MTMR4, MTMR9, MVP, MYC, MYCL, MYH11, MYO9B,
MYOF, N4BP3, NAB2, NACA, NACA2, NACC1, NBDY, NBEAL2, NCBP2, NCDN, NCOA5, NDE1, NDUFV1, NECTIN1, NECTIN2, NEDD4L, NEK3, NELFCD, NENF, NF2, NFIC, NID1, NIN, NKIRAS2, NKRF,
NLRP2, NNT, NOAZFP, NONO, NOTCH2, NPAT, NPLOC4, NR1D1, NR6A1, NRAS, NRBP1, NRN1, NTMT1, NTN1, NUAK2, NUBP1, NUCLEOLIN, NUDC, NUFIP2, NUMA1, NUP43, NUP50, NUP58, NUP62, NUP98,
OAS3, OBI1, ODC1, OGA, OGFR, OLFM1, OLR1, ONECUT2, ONECUT3, ORMDL1, OSBPL8, OSER1, P4HB, PABPC1, PACSIN2, PAF1, PAFAH1B2, PAIP2, PALLD, PANK3, PAQR8, PARP1, PARP6, PATZ1, PCBD1,
PCDH10, PCGF2, PCGF3, PCNX3, PCNX4, PCSK9, PCYOX1, PCYT1A, PDE1C, PDHB, PDIA4, PFDN2, PGD, PGLS, PHAX, PHC3, PHF23, PHLDB1, PHLPP2, PHTF1, PI4KB, PIEZO1, PIK3C2A, PIK3IP1, PIK3R2,
PIM1, PKHD1, PKN3, PLAA, PLCD3, PLCL1, PLCL2, PLEC, PLEKHM2, PLXNB2, PLXND1, PNPLA6, PNPLA8, PNPT1, PODXL, POF1B, POGZ, POLA1, POLE, POLH, POLL, POLR1A, POLR1B, POLR1C, POLR2C,
POLR3A, POM121, POM121C, PPA1, PPAN-P2RY11, PPIF, PPM1G, PPME1, PPP1CC, PPP1R12A, PPP1R15B, PPP1R35, PPP1R9B, PPP2R2C, PPP2R5D, PPP4R3A, PPP6R2, PPP6R3, PPRC1, PPWD1, PRAG1, PRDM1, PRDM10, PRDX1, PREPL,
PRIM2, PRKAA1, PRKAB1, PRKAR1A, PRKCB, PRKCSH, PRKDC, PROCR, PRR12, PRRC2A, PRRC2B, PRRC2C, PRRG4, PSIP1, PSMC5, PSMD2, PSMD3, PSME4, PTBP1, PTDSS1, PTPN22, PTPRA, PTPRG, PTPRS, PTTG1,
PUM1, PUS3, RAB10, RAB11A, RAB22A, RAB4A, RAB5B, RAB5C, RABEP1, RAC1, RACK1, RAD54L2, RAI1, RANBP2, RANBP6, RANGAP1, RAP2A, RAPGEF3, RARA, RARS2, RASGRF1, RASSF5, RBBP6, RBFOX2, RBM12B,
RBM15B, RBM19, RBM22, RBM39, RBM47, RBP7, RCOR2, RECQL4, REEP1, REPIN1, REST, RET, REV1, REV3L, RFK, RFX7, RGP1, RHBDD1, RHOB, RHOF, RIC1, RICTOR, RIPK1, RMC1, RNASEK-C17orf49,
RNF10, RNF220, RNF44, RNF8, RNPEPL1, RORA, RPA1, RPF1, RPIA, RPL11, RPL28, RPL35A, RPL38, RPL7L1, RPRD2, RPS11, RPS16, RPS20, RPS21, RPS3, RPS6KB2, RPS8, RRBP1, RRN3, RTF2,
RTTN, RUSC2, RUVBL1, RXRA, RXRB, SACK1G, SACK1H, SARM1, SARS1, SART1, SAT2, SAV1, SBF1, SCAF1, SCAMP2, SCAP, SCRIB, SDHC, SDR42E1, SEC14L1, SEC23B, SEC61A1, SEL1L3, SEMA3A, SEMA4C,
SEMA6B, SEMA7A, SENP6, SEPTIN9, SERBP1, SERF2, SERPINB1, SERPINB9, SERPINH1, SERTAD2, SETD1A, SEZ6L2, SF1, SF3B1, SF3B2, SFN, SFPQ, SFSWAP, SGF29, SGK1, SGPP1, SH3KBP1, SH3RF1, SHKBP1, SIN3A,
SKA1, SKI, SLBP, SLC16A1, SLC17A5, SLC1A5, SLC25A13, SLC25A23, SLC25A3, SLC25A32, SLC25A39, SLC2A1, SLC35F2, SLC38A1, SLC39A1, SLC39A7, SLC4A2, SLC52A2, SLC6A6, SLC7A5, SLCO4A1, SMAD5, SMARCA5, SMARCAD1, SMARCC2,
SMC1A, SMG8, SNAP47, SNAPC4, SND1, SNHG32, SNRNP200, SNX2, SNX27, SOCS5, SON, SORBS1, SOX12, SP1, SP3, SPDEF, SPEN, SPINT2, SPRED1, SPTBN1, SPTY2D1, SQLE, SRCAP, SREBF1, SREK1,
SRM, SRRM1, SRRM2, SRRT, SRSF1, SRSF10, SRSF11, SRSF3, SRSF6, SSBP3, SSH2, SSRP1, SSX2IP, ST14, ST8SIA5, STAU1, STIP1, STK25, STK26, STK35, STMN1, STRBP, STX3, STX4, SUOX,
SUPT6H, SUSD6, SYDE2, SYMPK, SYPL1, TACO1, TADA3, TAF5, TAF7, TAGAP, TANC1, TAP1, TARDBP, TASOR, TBC1D10B, TBC1D30, TBCD, TCEAL9, TCF20, TCF3, TCF7L1, TCF7L2, TCP11L1, TEAD2, TECTA,
TEDC2, TEP1, TET3, THAP1, THEM4, THSD4, TICRR, TINAGL1, TIPRL, TJP2, TKT, TLCD5, TLN1, TMCC1, TMCC3, TMCO1, TMED7, TMED8, TMEM101, TMEM107, TMEM164, TMEM170A, TMEM214, TMEM63B, TMEM94,
TMOD2, TMOD3, TNFAIP2, TNFRSF10B, TNFRSF12A, TNK1, TNR, TNRC18, TNRC6A, TNRC6B, TOB2, TOGARAM1, TOMM70, TOR1AIP1, TOR4A, TOX, TP53INP1, TPM2, TPR, TPX2, TRAK1, TRAPPC10, TRIB3, TRIM28, TRIM32,
TRIM36, TRIM41, TRIM52, TRIP10, TRPS1, TSHZ1, TSLIG3A, TSPYL4, TSR1, TTC31, TTC33, TTC7A, TTF1, TTLL12, TUBB, TUBGCP2, TUBGCP4, TUFT1, TULP4, TWNK, TXN2, TXNL1, TXNRD1, TYW3, UBA52,
UBA6, UBAP1, UBB, UBC, UBE2H, UBE2O, UBFD1, UBN2, UBTD1, UNC5B, UQCR11, UQCRB, USP1, USP22, USP3, USP46, USP5, USP51, USP7, UTP25, UVRAG, VASH1, VAV2, VBP1, VCP,
VCPIP1, VEGFA, VEPH1, VGLL4, VHL, VIM, VPS26A, VPS26B, VPS35L, VPS41, VPS4A, VTI1A, WAC, WDR20, WDR3, WDR44, WDR46, WDR6, WDR81, WDR82, WHAMM, WIPF2, WNK2, WNT16, WRNIP1,
WTAP, XIRP1, XPOT, XRCC6, YEATS2, YIPF5, YIPF6, YME1L1, YOD1, YTHDF2, YWHAB, YWHAE, YWHAH, YWHAQ, YY1, ZBED6, ZBTB11, ZBTB2, ZBTB21, ZBTB4, ZBTB40, ZBTB44, ZBTB6, ZC3H14, ZC3H18,
ZC3H4, ZC3H7B, ZC3HAV1, ZCCHC2, ZCCHC8, ZDHHC13, ZDHHC20, ZDHHC23, ZDHHC8, ZER1, ZFAND4, ZFC3H1, ZFHX3, ZFP36L1, ZFYVE26, ZIC2, ZKSCAN1, ZMYM2, ZNF142, ZNF180, ZNF236, ZNF24, ZNF254, ZNF260, ZNF280B,
ZNF320, ZNF322, ZNF33A, ZNF346, ZNF407, ZNF429, ZNF436, ZNF460, ZNF462, ZNF473, ZNF547, ZNF574, ZNF579, ZNF585A, ZNF621, ZNF623, ZNF638, ZNF641, ZNF800, ZNF865, ZNF92, ZNFX1, ZW10

Targets supported by PAR-CLIP, qCLASH (8):
ATG3, MT-ATP6, MT-CO1, MT-ND5, NEB, QARS1, SAP30BP, SNTB2

Targets supported by qCLASH (14):
SMU1, ESF1, MT-ND4, PARD3, ENSG00000262660, EHHADH, DIS3, FANCD2, CCDC9B, DSC2, ZNF587B, SSH1, FTL, KCMF1

microRNA: hsa-miR-532-5p
